Pathway: inositol phosphate metabolic pathway
Species: Rattus norvegicus
Database: Rat Genome Database Pathway Ontology annotations
Description: Those metabolic reactions involved in the synthesis, utilization and/or degradation of inositol phosphate, which represents all of the possible phosphorylated states of inositol. Inositol phosphates have many important cellular functions.
Identifier: PW:0000154
Parent terms: is a carbohydrate metabolic pathway
Evidence codes: IEA electronic annotation; ISO sequence orthology

Genes annotated directly (3):
- Nudt3 (nudix hydrolase 3): ISO from SMPDB
- Ppip5k1 (diphosphoinositol pentakisphosphate kinase 1): ISO from SMPDB
- Ip6k1 (inositol hexakisphosphate kinase 1): ISO from SMPDB

Genes annotated directly: IEA from KEGG; ISO from SMPDB (11):
- Impa1 (inositol monophosphatase 1)
- Inpp1 (inositol polyphosphate-1-phosphatase)
- Inpp4a (inositol polyphosphate-4-phosphatase type I A)
- Inpp4b (inositol polyphosphate-4-phosphatase type II B)
- Inpp5j (inositol polyphosphate-5-phosphatase J)
- Ipmk (inositol polyphosphate multikinase)
- Ippk (inositol-pentakisphosphate 2-kinase)
- Isyna1 (inositol-3-phosphate synthase 1)
- Itpk1 (inositol-tetrakisphosphate 1-kinase)
- Itpka (inositol-trisphosphate 3-kinase A)
- Minpp1 (multiple inositol-polyphosphate phosphatase 1)

Genes annotated directly: IEA from KEGG (45):
- Aldh6a1 (aldehyde dehydrogenase 6 family, member A1)
- Cdipt (CDP-diacylglycerol--inositol 3-phosphatidyltransferase)
- Impa2 (inositol monophosphatase 2)
- Inpp5a (inositol polyphosphate-5-phosphatase A)
- Inpp5b (inositol polyphosphate-5-phosphatase B)
- Inpp5k (inositol polyphosphate-5-phosphatase K)
- Inppl1 (inositol polyphosphate phosphatase-like 1)
- Itpkb (inositol-trisphosphate 3-kinase B)
- Miox (myo-inositol oxygenase)
- Ocrl (OCRL, inositol polyphosphate-5-phosphatase)
- Pi4k2a (phosphatidylinositol 4-kinase type 2 alpha)
- Pi4k2b (phosphatidylinositol 4-kinase type 2 beta)
- Pi4ka (phosphatidylinositol 4-kinase alpha)
- Pi4kb (phosphatidylinositol 4-kinase beta)
- Pik3c2a (phosphatidylinositol-4-phosphate 3-kinase, catalytic subunit type 2 alpha)
- Pik3c2b (phosphatidylinositol-4-phosphate 3-kinase, catalytic subunit type 2 beta)
- Pik3c2g (phosphatidylinositol-4-phosphate 3-kinase, catalytic subunit type 2 gamma)
- Pik3c3 (phosphatidylinositol 3-kinase, catalytic subunit type 3)
- Pik3ca (phosphatidylinositol-4,5-bisphosphate 3-kinase, catalytic subunit alpha)
- Pik3cb (phosphatidylinositol-4,5-bisphosphate 3-kinase, catalytic subunit beta)
- Pik3cd (phosphatidylinositol-4,5-bisphosphate 3-kinase, catalytic subunit delta)
- Pikfyve (phosphoinositide kinase, FYVE-type zinc finger containing)
- Pip4k2a (phosphatidylinositol-5-phosphate 4-kinase type 2 alpha)
- Pip4k2b (phosphatidylinositol-5-phosphate 4-kinase type 2 beta)
- Pip4k2c (phosphatidylinositol-5-phosphate 4-kinase type 2 gamma)
- Pip5k1a (phosphatidylinositol-4-phosphate 5-kinase, type 1, alpha)
- Pip5k1b (phosphatidylinositol-4-phosphate 5-kinase type 1 beta)
- Pip5k1c (phosphatidylinositol-4-phosphate 5-kinase type 1 gamma)
- Plcb1 (phospholipase C beta 1)
- Plcb2 (phospholipase C, beta 2)
- Plcb3 (phospholipase C beta 3)
- Plcb4 (phospholipase C, beta 4)
- Plcd1 (phospholipase C, delta 1)
- Plcd3 (phospholipase C, delta 3)
- Plcd4 (phospholipase C, delta 4)
- Plce1 (phospholipase C, epsilon 1)
- Plcg1 (phospholipase C, gamma 1)
- Plcg2 (phospholipase C, gamma 2)
- Plcz1 (phospholipase C, zeta 1)
- Pten (phosphatase and tensin homolog)
- Sec16a (SEC16 homolog A, endoplasmic reticulum export factor)
- Synj1 (synaptojanin 1)
- Synj2 (synaptojanin 2)
- Tpi1 (triosephosphate isomerase 1)
- Tpi1l2 (triosephosphate isomerase 1 like 2)
